Organism: Homo sapiens
Source: miEAA, GO Annotations indirect mature

microRNAs (35):
hsa-miR-103a-2-5p hsa-miR-1236-3p hsa-miR-1238-3p hsa-miR-302c-3p hsa-miR-3124-3p hsa-miR-3183 hsa-miR-371b-5p hsa-miR-372-5p hsa-miR-373-5p hsa-miR-382-5p hsa-miR-4477b hsa-miR-4723-3p hsa-miR-495-5p hsa-miR-513c-5p hsa-miR-514b-5p hsa-miR-515-5p hsa-miR-519d-5p hsa-miR-519e-5p hsa-miR-520f-3p hsa-miR-541-5p hsa-miR-5695 hsa-miR-616-5p hsa-miR-6515-3p hsa-miR-670-3p hsa-miR-6715a-3p
hsa-miR-6715b-3p hsa-miR-6769b-3p hsa-miR-6780a-3p hsa-miR-6817-3p hsa-miR-6873-3p hsa-miR-6881-3p hsa-miR-7110-3p hsa-miR-7111-3p hsa-miR-7856-5p hsa-miR-942-5p

microRNA set: prostaglandin D receptor activity (GO:0004956)
